# Endometriosis

Organism: Homo sapiens
Source: DisGeNET, all sources
Class: Disease or Syndrome

Score 0.3 or more (165):
CYP19A1 IL10 KRAS PGR PTGS2 HDAC2 CCL11 GREB1 CDKN2B-AS1 ESR2 NR5A1 HSD17B1 EGFR IGF1 HSD17B2 PRL IGFBP1 IL15 IL1R1 SST MIR21 ARNT KLF9 IDO1 PTGER4
TGFB2 AKR1C3 FOS NR3C1 PAPPA NR2F2 NCOA1 ABCC4 ACTA2 AKR1B1 AKR1C1 AKR1C2 HDAC1 HLA-DPB1 NR4A1 TNC ITGB1 LTF CXCL9 NR3C2 PAX2 ENPP1 PLA2G2A CCL1 TAGLN
MTA1 MTA2 CXCL14 OLFM4 CXCL13 TXNIP DICER1 KLF13 RXFP1 AREG BMP7 C1R CNR1 CPM VCAN CYB5A CYP26A1 CD55 DDX5 CFD DIO2 HBEGF DUSP1 ELAVL1 NR2F6
FBLN1 FBN1 FKBP5 FMO2 GPX3 IFIT1 IFNGR1 IGFBP6 RBPJ IHH IL7R IMPA2 ITGA2 ITGB8 LAMB1 TACSTD2 MAOA MAOB MMP2 MMP9 NEFM NTRK3 MED1 PRLR PTGER2
PTGFR RARB RGS4 RORB CCL22 SELENOP SLC1A1 SLC20A1 SRD5A1 SRD5A2 THRA TNF NR2C1 NR2C2 TRH VEGFA SPARCL1 STC2 SUCLG2 NRP1 CLDN1 SLC16A6 CCNE2 MED14 COPS2
MED17 NCOR1 HS3ST3B1 NR1D2 MED16 ABCC9 UST RASGRP1 TOB1 PLXNC1 CD226 BRD8 SMPDL3A DEPP1 DKK1 NCOA6 NEDD4L ITGB3BP SLC7A8 LMOD1 TMT1A ABI3BP ANKRD1 MED4 MYLIP
SLC40A1 HERC5 ERRFI1 SULF2 ANKH NDNF ARHGAP28 DCSTAMP SCGB3A1 OSR2 LRRK2 ANO4 CNIH3 RASL11A FAM180A

Score 0.1 to 0.3 (79):
- CCL5 (C-C motif chemokine ligand 5)
- BCL2 (BCL2 apoptosis regulator)
- KDR (kinase insert domain receptor)
- BIRC5 (baculoviral IAP repeat containing 5)
- SERPINF1 (serpin family F member 1)
- RUNX1 (RUNX family transcription factor 1)
- EGR1 (early growth response 1)
- HDAC3 (histone deacetylase 3)
- BAX (BCL2 associated X, apoptosis regulator)
- BCL2L1 (BCL2 like 1)
- ESR1 (estrogen receptor 1)
- LYN (LYN proto-oncogene, Src family tyrosine kinase)
- NFKBIA (NFKB inhibitor alpha)
- SELL (selectin L)
- VAV1 (vav guanine nucleotide exchange factor 1)
- WNT4 (Wnt family member 4)
- BSG (basigin (Ok blood group))
- FN1 (fibronectin 1)
- VEZT (vezatin, adherens junctions transmembrane protein)
- CDC42 (cell division cycle 42)
- IL33 (interleukin 33)
- IGF1R (insulin like growth factor 1 receptor)
- MAP3K4 (mitogen-activated protein kinase kinase kinase 4)
- SYNE1 (spectrin repeat containing nuclear envelope protein 1)
- CCDC170 (coiled-coil domain containing 170)
- AKT1 (AKT serine/threonine kinase 1)
- C2 (complement C2)
- CACNA1A (calcium voltage-gated channel subunit alpha1 A)
- COL12A1 (collagen type XII alpha 1 chain)
- COMT (catechol-O-methyltransferase)
- CTNNB1 (catenin beta 1)
- CYP1A1 (cytochrome P450 family 1 subfamily A member 1)
- CYP2B6 (cytochrome P450 family 2 subfamily B member 6)
- CYP17A1 (cytochrome P450 family 17 subfamily A member 1)
- CYP21A2 (cytochrome P450 family 21 subfamily A member 2)
- GRIN2D (glutamate ionotropic receptor NMDA type subunit 2D)
- GSTM1 (glutathione S-transferase mu 1)
- GSTT1 (glutathione S-transferase theta 1)
- HOXA10 (homeobox A10)
- ICAM1 (intercellular adhesion molecule 1)
- IL1A (interleukin 1 alpha)
- IL1B (interleukin 1 beta)
- IL6 (interleukin 6)
- CXCL8 (C-X-C motif chemokine ligand 8)
- INHBA (inhibin subunit beta A)
- MEIS1 (Meis homeobox 1)
- MME (membrane metalloendopeptidase)
- MT-CO2 (mitochondrially encoded cytochrome c oxidase II)
- PDE1C (phosphodiesterase 1C)
- PIK3CA (phosphatidylinositol-4,5-bisphosphate 3-kinase catalytic subunit alpha)
- PIK3CB (phosphatidylinositol-4,5-bisphosphate 3-kinase catalytic subunit beta)
- PIK3CD (phosphatidylinositol-4,5-bisphosphate 3-kinase catalytic subunit delta)
- PIK3CG (phosphatidylinositol-4,5-bisphosphate 3-kinase catalytic subunit gamma)
- MAPK1 (mitogen-activated protein kinase 1)
- PTEN (phosphatase and tensin homolog)
- CCL2 (C-C motif chemokine ligand 2)
- TGFB1 (transforming growth factor beta 1)
- TP53 (tumor protein p53)
- ARID1A (AT-rich interaction domain 1A)
- SKAP1 (src kinase associated phosphoprotein 1)
- SYNJ2 (synaptojanin 2)
- LAMC3 (laminin subunit gamma 3)
- GPNMB (glycoprotein nmb)
- ARID3B (AT-rich interaction domain 3B)
- HSD17B7 (hydroxysteroid 17-beta dehydrogenase 7)
- FGD6 (FYVE, RhoGEF and PH domain containing 6)
- THOC6 (THO complex subunit 6)
- CDC73 (cell division cycle 73)
- BEND5 (BEN domain containing 5)
- AGBL4 (AGBL carboxypeptidase 4)
- FOXP2 (forkhead box P2)
- MUC16 (mucin 16, cell surface associated)
- CALHM3 (calcium homeostasis modulator 3)
- RFLNA (refilin A)
- OR9Q1 (olfactory receptor family 9 subfamily Q member 1)
- NAALADL2 (N-acetylated alpha-linked acidic dipeptidase like 2)
- CAPN14 (calpain 14)
- LINC00861 (long independently transcribed non-coding RNA 861)
- MTCO2P12 (MT-CO2 pseudogene 12)

Score below 0.1, mostly text-mined (944):
AGRP, BDNF, HGF, HIF1A, MIF, SERPINE1, CXCL12, CXCR4, ARTN, PPP1R2C, CDH1, GALT, GSTM2, IFNG, BRD2, STAT3, IL1R2, MIR451A, AMH, STS, EPHB2, FSHR, HP, IL4, LEP,
MMP1, PAEP, MAPK3, TLR4, BECN1, HPGDS, MALAT1, CD44, FGF2, GPER1, GSTP1, IL18, MMP3, TAC1, IL37, ANGPT2, CDKN1B, CCR1, CRH, CRK, MAPK14, CYP2C19, EGF, HLA-DRB1, HOXA11,
IL1RN, NOS3, NOTCH1, PPARG, RAF1, S100A6, SPP1, TIMP1, TNFRSF1B, UCN, VCAM1, VDR, AIMP2, KLF11, GRAP2, AHSA1, RNF19A, POLDIP2, PTPN22, FOXP3, FCRL3, MIRLET7B, MIR145, MIR20A, NAT2,
BRCA1, BRAF, BRCA2, CDKN2A, CRP, CSF1, DRD2, EZH2, GNRHR, HLA-G, HMGB1, IL13, IL16, IL17A, MMP7, MRC1, MUC1, NGF, OGG1, PLAU, POU5F1, SULT1E1, HNF1B, TERT, THBS1,
TIMP2, XRCC1, PTGES, FST, HPSE, KLRK1, AHRR, DHRS11, SLCO6A1, HSD17B13, GSTK1, MIR17, MIR210, POU5F1P3, POU5F1P4, ACTB, AGTR1, AHR, ANXA1, FASLG, AR, ATM, CCND1, CD36, CD68,
CFL1, CREB1, CRHR1, CCN2, CTLA4, CYP1B1, ACE, F3, FGFR2, FOXO1, MTOR, FSHB, GATA6, GC, GHRH, CCN1, IL1RAP, CXCL10, ISG20, ITGAM, ITGAV, LEPR, LGALS3, SMAD3, MDK,
MMP14, MPO, NFKB1, NME1, TNFRSF11B, PCNA, PGF, PLG, PPARA, MAPK8, REN, RNASE3, CCL25, SOD2, STAR, TACR1, ZEB1, TNFRSF1A, TWIST1, EZR, YAP1, CIB1, POSTN, CCR9, SIRT1,
VPS11, ACKR3, MIR126, MIR141, KLRC4-KLRK1, H3P10, ACP1, AGT, AGTR2, AHSG, AIF1, ANG, ANGPT1, ANXA2, APEX1, FAS, BCL6, C3, CCNE1, MS4A1, CD47, CDH3, CDK6, CDKN1A, CEBPA,
CKS1B, CCR5, CRHR2, CSF1R, CSF2, CSF3, DNMT3A, DNMT3B, DUSP2, EMX2, ENO1, EPO, ERBB2, FGA, FGF1, FKBP4, FOXM1, FLT1, FPR1, FPR2, GH1, GJA1, GLI1, CXCR3, GTF2H1,
HMGA1, HOXA13, HSD11B2, HSPA4, IGFBP3, IL2RA, IL2RB, IL7, CXCR1, CXCR2, ITGB3, KIR2DS1, KIR2DS5, LHCGR, LIF, LPA, LTA, SMAD2, MLH1, MSH2, MSI1, MST1, MST1R, MUC2, MUC4,
NCAM1, NOS1, NOS2, NTF4, NTRK2, OPRM1, P2RX3, SERPINB2, PAK1, ENPP3, PON1, MAP2K7, RB1, RELA, RNU1-4, S100B, CCL21, CXCL5, SKP2, SLC2A4, SLIT3, SOD1, SOX2, SOX9, SRC,
SSTR1, STAT6, STC1, TCF21, THY1, TIMP3, TLR2, USF2, VEGFC, VIM, WNT7A, XRCC4, PAX8, HMGA2, LGR5, TNFSF10, NR1I2, SQSTM1, USP10, IL32, PPIG, ADIPOQ, SRA1, ABCB6, SEMA3C,
KHDRBS1, PPARGC1A, STIP1, ZHX2, CAPN7, NUP62, RNU1-1, PDCD4, LINC00339, CD274, ERVW-1, IL22, RMDN1, DCTN4, IL23A, KRT20, RMDN3, SYBU, RETN, SEMA6A, MANEA, COL18A1, PROK1, HSH2D, TSLP,
CKS1BP7, LINC00261, RMDN2, MIR143, MIR183, MIR191, MIR200C, MIR29C, MIR31, MIR342, MIR33B, CCR2, EMSLR, LINC02210-CRHR1, ACACA, ACTN4, ACTN1, ACVR1B, ACVR2B, ADA, ADAR, ADM, PARP1, ADRA1A, ADRA2B,
ALB, ALOX15, ALPI, ALPP, AMHR2, ANK1, BIRC2, BIRC3, APOA2, APOE, AQP1, AQP2, AQP5, AQP9, ARG1, RHOC, RHOG, ARSD, AXL, B2M, BMP4, BMPR1B, BRS3, BTF3P11, BTG1,
BTK, TSPO, SERPING1, C5, C9, CA2, CALCA, CALD1, CASP3, CASR, CAT, RUNX3, SERPINH1, CCNB1, CD14, CD19, CD86, ENTPD1, CD40LG, CD48, CD74, CD79A, CDK1, CDC6, CDH15,
CDK4, CDKN3, CDX1, CETP, CFTR, CHRM3, CHUK, CLCN3, CCR7, CCR8, LTB4R, COL1A1, CPB2, CLDN4, CLDN3, CLDN7, CRABP2, CRMP1, CSE1L, CSK, CTH, CX3CR1, CYP1A2, CYP3A4, CYP11A1,
DAPK1, DCN, DECR1, DEFB4A, DLX3, DLX5, SARDH, DNMT1, DOK1, DPP4, DPP6, DPYSL2, DUSP6, S1PR1, EDN1, EDNRA, MEGF8, EIF4EBP1, ELAVL2, EPHA3, EPHB4, EPOR, ERCC1, ERCC2, ERCC6,
ESRRB, ETS1, EXTL3, F2, F2R, F2RL1, FANCD2, FCGR3A, FCGR3B, FEN1, FGF9, FOXO3, NR5A2, GABPA, GALNT3, GATA2, GATA3, GATM, GBA1, MSTN, GDNF, GHRHR, GJB2, GLI3, GNRH1,
GPR42, GPX4, GRB2, CXCL1, PDIA3, GSK3B, MSH6, H2AX, HAS1, HCK, HK1, HLA-B, HLA-C, HLA-DQB1, FOXA2, HNF4A, HOXB4, HPGD, HPRT1, AGFG2, HSD3B1, HSD3B2, HSD17B3, HSPD1, HTC2,
IAPP, ID2, CFI, IFI27, IFNA1, IFNA13, IGFBP7, IL2, IL9, IL11, IL12B, IL12RB1, ILK, INHA, INSR, EIF3E, ITGA5, JAK1, JUN, CD82, KCNQ1, KCNQ2, KIR2DL1, KIR2DL3, KIR2DL4,
KIR3DL1, KIR3DL2, KISS1, KLRC1, KNG1, L1CAM, LAMC2, STMN1, LBR, LGALS1, LGALS4, LGALS9, LHB, LIMK1, LIPC, LIPE, LMNB1, LOX, LOXL1, CYP4F3, SH2D1A, EPCAM, SMAD4, MAP2, MAS1,
MAT2A, MBL2, MDM2, MECP2, MET, KITLG, MMP12, MMP13, MNAT1, CD200, MSMB, MYB, MYC, NFE2L2, NGFR, NHS, NINJ1, NOTCH4, NPTX2, NRAS, YBX1, NT5E, NTF3, CLDN11, OXTR,
P2RX5, P2RY6, PDCD1, PDGFA, PDGFRA, PDGFRB, PF4, PF4V1, PHB1, SERPINA1, PLCB4, PLK1, PNN, POLD1, POLE, PPP2R1A, PPP5C, PPT1, PRELP, PRKCA, PRKCB, MAP2K1, HTRA1, PSEN1, PSMD2,
PSMD9, PSMD10, PTBP1, PTN, PTPRC, PTPRD, PVR, NECTIN1, RARRES1, RARRES2, RASA1, RBP1, ROCK1, ROS1, RXRA, S100A1, S100A4, SAG, SRL, CCL14, CCL16, CCL17, CCL19, CX3CL1, SDC1,
SDC4, SELE, SFRP1, SFRP2, SHC1, SLC2A1, SLC2A3, SLC6A4, SLPI, SNAI2, SMARCA1, SMARCC1, SNAI1, SNCG, FSCN1, SOX15, SRY, SSTR4, STAT4, STX5, SULT1A1, SULT2A1, SYP, SYT1, ADAM17,
TCF3, CRIPTO, TEK, TERF1, TFDP1, TFF3, TGFB1I1, TGFB3, LEFTY2, TGFBI, TGFBR1, KLF10, TIMP4, TLR3, CLDN5, TNS1, TPM3, TPT1, TRO, TRPC6, TXN, TYK2, TYROBP, UCHL1, UTRN,
VIP, TRPV1, VTN, VWF, WT1, XBP1, XRCC3, YWHAZ, ZFP36, ZNF217, ZP3, BAG6, MIA, H3-4, H4C9, AXIN1, FZD7, H4C1, H4C4, H4C6, H4C12, H4C11, H4C3, H4C8, H4C2,
H4C5, H4C13, H4C14, BCAR3, NR0B2, UTF1, DENR, IRS2, PEA15, HYAL2, TNFRSF6B, IL18R1, PROM1, IER3, BCL10, EBAG9, LPAR2, SLC33A1, S1PR2, CD163, SLIT2, LIPG, HAND2, CHST3, TECR,
BCAR1, GDF3, CLOCK, RGS6, IPO13, SEMA3E, HDAC9, RASSF2, BMS1, PDCD6, BCL2L11, DNM1L, KIF20A, HNRNPA3P1, TSHZ1, EIF1, LILRB2, PAK4, NOD1, NDRG1, MYL9, CARM1, ZNRD2, AGR2, PDLIM5,
CXCR6, CTCF, DCTN6, TNFSF13B, LILRB1, MMP24, UTS2, NUDT6, AKAP13, GALNT6, SCN11A, PHB2, KIFAP3, PLXND1, NUP210, PLCB1, ASTN2, HEY1, SRRM2, LPAR3, FAM215A, DAPK2, SH3BP4, CADM1, FJX1,
NECTIN3, CHD5, GREM1, FOXD3, FOXP1, CACYBP, INTU, TNFRSF21, RBMS3, CCDC22, REM1, TMOD3, DNMT3L, TBX21, MBL3P, TMED7, HSPA14, NRN1, VTA1, IL17D, TREM2, UGT2B28, RHOF, ROBO4, DLL4,
UGT1A1, RBFOX1, BNC2, SLC52A1, ATAD3A, VPS53, QRSL1, ST6GALNAC1, TRERF1, MYDGF, LTB4R2, PNO1, SALL4, CXCL16, IL21, AFAP1, SLC22A23, SRR, SMOC2, DCLRE1C, ATG3, GORASP1, WNK1, ULBP3, NAA16,
NANOG, STN1, RNF34, SPHKAP, TET1, ULBP2, SLC38A1, NECTIN4, CAB39L, MAP1LC3B, CRISPLD2, TMPRSS13, MAGT1, NLRC5, LOXL4, CARD11, MAK16, KISS1R, AFAP1-AS1, GFM1, WNT3A, LMLN, UCN2, CREB3L1, IGSF8,
SFXN1, PRRT2, UCN3, CTHRC1, ANTXR2, CYP2R1, H4C16, RBM45, SGPP2, CD200R1, ZFP42, DOCK11, MUC17, SIRPA, IL34, PDIK1L, GPBAR1, CCDC80, TTC39B, ZNF366, ARX, TET3, HOXA11-AS, IL27, CADM2,
NCR3, CPP, TICAM2, USP17L2, TBPL2, HES5, MIRLET7D, MIR100, MIR106A, MIR10B, MIR122, MIR132, MIR139, MIR142, MIR148A, MIR154, MIR181C, MIR182, MIR195, MIR196A2, MIR200A, MIR200B, MIR204, MIR205, MIR214,
MIR216A, MIR22, MIR23B, MIR27B, MIR30A, MIR30C1, MIR30C2, MIR33A, MIR34A, MIR34B, CCDC144NL-AS1, MIR135B, MIR370, MIR196B, MIR375, MIR378A, MIR381, H4C15, MIR363, MIR488, MIR146B, MIR520G, MIR503, MIR483, MIR542,
MIR449B, MIR629, RGPD2, MIR543, MR1P1, DEFB4B, MIR1185-1, TMED7-TICAM2, MIR2861, MIR3613, LINC01541, LINC01672, MIR4634, PCAT1, PGR-AS1, LOC110386951, LOC110806263, LINC02605, H3P23

UMLS: C0014175
